Organism: Homo sapiens
Source: Harmonizome dataset Roadmap Epigenomics Histone Modification Site Profiles
Set type: histone modification site profile
Association: gene-histone modification site profile associations by modification of histone near gene in cell or tissue
Measurement: histone DNA-binding by ChIP-seq

Genes (764):
RBPMS2, RAMP2, ARHGEF25, NLGN4X, RIPPLY3, MS4A13, XPNPEP2, NAP1L6P, TMEM132C, GREB1L, PABIR2, MIXL1, NOS1, SPI1, SNTG2, RALYL, NPM2, VAX1, STMN3, SMO, AGTR1, SLC46A2, MYRIP, SLC26A11, IGFBP3,
KRTAP5-7, PABPC4L, CILP, DUSP9, SH3TC1, ZDHHC15, METTL24, OCSTAMP, BPI, CX3CR1, MIR3907, PREX2, COL26A1, ITGB3, EPHA5, SRSF12, RNASE12, GNG13, CTSL3P, PDGFRB, PPM1L, ARK2C, VPREB1, SLC24A2, LOC154872,
MESTIT1, FADS2, TMPRSS2, DBNDD2, TNMD, CDC14C, SEMA6D, SLC5A7, SPOCK3, CCDC170, RAB39B, RIBC2, CKMT2, PTX3, CFAP95, IFNA5, SLC13A5, PKN1, DLEC1, CHST10, NKAIN3, TLR9, TCF15, TEX13B, SRRM4,
ANK1, PIEZO2, MIR3689E, SHISA6, TMIE, DYNC1I1, FBLL1, CDKL5, STK33, TRIM54, SULT4A1, BSPRY, SCGB2B2, TCEAL6, CLVS2, SUSD5, SPHKAP, NPNT, ADGRG2, ARHGEF10L, KCNQ3, ADRB3, SLC26A5, RNF150, CNTN5,
TRPV2, ATXN8OS, ANKRD18B, LOC727710, FAM135B, ALKAL2, ARHGAP44, GPC3, PCP4, CRYGD, PRDM13, DACT2, FCGRT, ANOS1, ZNF177, LRRFIP1, KIRREL2, KAZN, VWC2, ADAMTSL4, CEACAM8, LRRC3B, ELN, KLHL33, NOTCH3,
MAEL, SLC2A14, NKAIN2, CTCFL, SLC34A1, SLC34A3, TCEAL3, ELOVL3, C16orf54, TMEM255A, MAGEB1, PLPP7, LOC389033, MEST, RGN, MIR3689B, RND2, ESRRG, CNKSR2, SIX6, EDA, RBM20, CCDC13, KIAA1210, CHRNA7,
TDRD9, DMGDH, LOC151174, FAM78A, ME3, TMEM45B, GPX7, HIF3A, CCDC144NL, WNT6, TRIM60, C5orf52, MIR3689D2, MAGI2, MYH14, MST1, DUSP2, GPM6A, CLDN23, IGFBPL1, SLC16A12, KCNH5, BMPR1B, DPYSL2, RASSF5,
PAX9, TCF23, MEFV, APOC1P1, MT1DP, LRRN1, RTL8B, DPP6, CD72, DAPK1, BCAN, ADGRL1, LINC00473, PGR, SEZ6L, FRZB, LCN10, S100A7P3, PRKD1, ROBO2, FAM107B, HLA-L, GFRA3, INHBE, LGR6,
SLC22A3, LINC02897, ST6GAL2, ANXA6, PCDH10, ZCCHC12, MYO1F, KANK4, CHRND, FGF13, OR2W1, CAMK2N2, IGLON5, BNC2, DOCK2, CPT1C, LANCL3, CACTIN-AS1, RBM44, NEFM, KRABD4, DOK5, MIR211, PLIN2, ITM2A,
MAGEA1, NOX5, PDPN, KIAA1217, ZPBP, PNMA2, UGT2B4, LOC644554, BNIP3, RAB37, SAMD14, TBPL2, SHISA9, EBLN1, SOX3, EFHC2, PCDH17, LOC100132077, APBB1, LELP1, PAQR5, TMEM239, L1TD1, ENPP6, SPON1,
ABCB4, SMOC2, KRTAP19-5, MYO5B, RBM24, SPTBN4, SV2A, PREX1, TAAR5, FTCDNL1, CYS1, KNDC1, MFSD6L, PRPH, SLC25A14, ST8SIA3, C1QTNF12, PAGE4, CDH11, RCN3, HES3, IL17D, PPP1R14A, HTR1B, FZD10,
PRRG3, NLGN3, NAP1L3, ALDH2, GPR139, LRRC10B, RAB39A, NPFFR1, RELN, TNFRSF10C, INSYN2A, ZNF660, CXorf58, SLCO2B1, SLC27A2, IL17RC, SCIN, STOX1, SLC16A2, LOC389332, CELF5, LOC644172, SLCO2A1, LOC440461, TMEM220,
HFM1, TMEM229A, LOC375196, CES5AP1, SH2D1A, MPV17L, PCDHA2, NETO1, GPR50, ANKDD1A, CLDN7, BMP8A, VIPR2, NALF1, BOLL, KCNA1, LMX1A, CHRM4, TMEM132D, GRK1, PHETA2, CRB1, MFSD2B, SLC9A5, GBGT1,
TAS2R39, SGSH, FN3K, ENO2, ZCCHC13, MT1JP, GRAP2, COL11A1, HS3ST2, PODXL2, NR2E3, TMEM163, NT5C1A, ADAMTS19, MYH15, SOWAHA, ERICH5, BARHL2, MIR492, CYYR1, CADM4, TRPM1, HSPB8, HAMP, BRINP3,
ZNF454, ASCL1, LINC00319, LHCGR, TLR2, TMEM26, RAB11FIP4, UBXN10, GPR152, KASH5, MMP2, MAMLD1, PLPP2, CKB, CMPK2, MIR3150A, DEFA10P, ACVR1C, KHDRBS2, ADGRB3, DCLK1, BHLHE23, MIR670, CX3CL1, GRM1,
MAP2K3, SNX16, ZSCAN1, KLF2, MMP23B, GLUD2, EPHA6, PSMA8, FOXQ1, OPRM1, KRTAP10-9, MIR3689A, NWD2, GAD2, TMEM47, MIR4535, MYEF2, ADAMTS3, LOC100192426, TRIM58, NAT16, GUCY2EP, ANKRD20A11P, DCD, KRT82,
ATP9A, LRFN5, MMP16, CARTPT, FAM228A, CTSH, ANKS4B, SNX31, AQP7, TCEAL2, NKX6-3, ADCY2, ULBP1, DTX1, KRT2, SP9, SHISA3, DUSP15, OR2J2, ADAMTS7, OR10H2, FAM3B, IL17RB, TMEM74, SLC12A8,
MARCHF11, TBC1D1, CNTNAP2, TBC1D30, IFNA6, ABCC13, GATM, NXPH3, DIP2C, EQTN, MIR489, CYP24A1, INTS4P1, ANKRD33B, MEI1, ATP8A1, GLDN, UCMA, FNDC1, ACOT4, LCE2D, SCNN1B, SPIN3, GUCY1A1, LINC01551,
ZNF804B, NLGN2, LOC442028, SPESP1, TLX2, PCDHGA2, PNLIPRP1, B4GALNT2, CCL16, PTH2R, LIM2, LIMCH1, SH2D7, MLPH, CLEC4E, FAM110B, PRKX, CXCR4, GDAP1L1, KISS1R, KCNIP4, LOC100129083, CHAD, SHISAL2A, RASAL1,
EBF1, RASGRP4, RSPO2, C9orf50, SLC35F4, C1QTNF9, DNMT3B, SORCS1, IQCF4P, IGFN1, NAP1L2, PRKCG, LOC728392, FBXL7, MOGAT2, GPC4, FUT9, SHROOM2, LHX1, KCNH8, SYT10, SMIM43, TMPRSS13, LBH, ZMAT4,
ALG1L2, LRRC34, GGACT, CKM, MIR1915HG, DPY19L2, SLC34A2, RASGRP1, MIR2276, SLC7A3, RIC3, MAK, LINC00494, GAB3, EML6, TEKTL1, CYTL1, MIR184, SLC35G3, BSN-DT, CST7, PENK, NIM1K, B3GAT2, UCP2,
CWH43, NPBWR2, CACNG3, MINAR1, KLHL13, CHST9, KCNF1, MMP21, ZDHHC19, FCRL3, IRX3, PRKAG3, CSNK1A1L, DCN, GREM2, DLEU7, CECR7, BIK, TBC1D8B, LAMP5, AK7, C1QL1, OLFM2, APBA1, BCAS1,
CCNI2, PARP15, DHRS4L2, SOWAHD, PDE4B, CD93, KCNQ5, VAV3, MATN3, FHL1, SMAD3, PCOLCE2, PIWIL2, OXER1, CBLN1, RET, MIR4294, MIR4710, STK32B, LINC02913, SCGB1C1, TMEM273, CDYL2, ALDH5A1, LOC100499194,
GLRA1, MTARC1, PGM5, CCDC140, CD7, ABCA17P, KRT19P2, DNAH9, NSUN7, AKR7L, PCDHGB2, TCF7, NEO1, GRM8, LRCH2, ABCA3, HLF, ZRANB2-AS1, TRIM67, SHH, GAREM2, SMC1B, KCNA5, UGT3A1, KRTAP4-3,
FOXI2, GLT1D1, PIK3AP1, ARHGEF3, RGMA, FRMD3, SVEP1, ETNK2, CHDH, MRAP2, ADGRV1, ATP6AP2, LOC653486, TCEAL1, MIR193A, SP7, NPY, PGK1, ESX1, KRTAP5-9, RFPL3, BMERB1, ZNF853, PTGER2, CFAP221,
CH25H, OCLN, CLDN11, PLAGL1, APCDD1, LOC643387, RNASE11, RFPL1S, MLXIPL, EPOP, LOC407835, MECOM, CD3G, MIR139, STX1B, CNMD, CNR1, MAL, VENTXP1, CNTNAP5, CRABP2, PPP1R14D, PPFIA2, GADL1, NPY5R,
CDO1, VWF, ZNF711, STK31, COL18A1-AS1, SCN8A, CCN3, DEFA4, HS3ST3A1, OR8B8, DGKG, FGF4, ADORA2A, HUNK, SCNN1G, SHISAL2B, PIGZ, KBTBD11, RAG1, FAM163A, ABO, TTC39A, CNTN4, CCER1, PTCH2,
TCL1A, ENPEP, PDE3A, ATP12A, ELAPOR1, NID2, LOC100288974, GPRIN3, BHMT2, MIR431, PAX1, TCEAL4, CDC42EP5, PIP5K1P1, CFAP276, MXRA5, MIR3150B, PRSS1, LCE3A, RNF182, AQP4, KALRN, VAV1, VASH1, TRPA1,
ANKRD30B, LONRF2, GABRB2, SLC9A2, ZNF835, PCDHAC2, NALF2, DACH1, MIR3131, TACR3, DPY19L2P2, RNF180, NPBWR1, ICA1, MYO3A, LOC284395, SLC27A6, GREP1, OSM, NUDT16L2P, SLC4A4, ST8SIA6, SLC1A1, ALX3, ETV7,
CRACDL, PTPRR, CUX2, OLFM3, F13A1, DIRAS3, DCC, NKX2-5, GPR143, BSPH1, VSIG10L, SARM1, GSC2, KCNA4, IGFL4, LOC392232, COL27A1, DUOX1, HSPA12A, SLC1A2, MIR572, SMTNL1, MIR596, IL1R2, COLEC12,
ZSCAN18, LINC00511, SNX22, MLNR, ZNF674, KLHDC7B, SLC22A11, HTR3A, SSTR2, SV2B, LY86, NPPC, F11, TAF7L

Gene list: H3K27me3_Breast vHMEC
